Organism: Drosophila melanogaster
Source: FlyEnrichr library GO Biological Process GeneRIF Predicted zscore
Set type: genes predicted for the term from their co-expression with genes already linked to it

Genes (49):
SoYb Top1 HDAC1 Top2 hpo Cdc6 ebi SuUR mbt Drep2 kuk Ptp61F Stim Apc2 Cul1 MRG15 Dcp-1 mnb S6KL Utx Cp190 Sfmbt ago polybromo Aps
Su(H) Hip14 Drep1 Kap-alpha3 Mad cact Ctps Hel25E smo Abp1 Spt6 retn pea CtBP MED24 eIF4B Kdm4A Grip75 Cbl pnut alpha-Cat Prp40 drosha hay

Gene list: phagolysosome assembly (GO:0001845)
